progesterone receptor signaling pathway
Macaca mulatta, Gene Ontology annotations

A nuclear receptor-mediated signaling pathway initiated by a progesterone binding to an intracellular receptor of the nuclear receptor protein family, and ending with regulation of a downstream cellular process, e.g. transcription.

Identifier: GO:0050847
Synonyms: intracellular progesterone receptor signaling pathway; nuclear receptor-mediated progesterone signaling pathway; progesterone receptor signalling pathway
Parent terms: is a nuclear receptor-mediated steroid hormone signaling pathway
Aspect: biological process
Evidence codes: IBA biological aspect of ancestor; IEA electronic annotation

Genes annotated directly (1):
- SRC (SRC proto-oncogene, non-receptor tyrosine kinase): involved in, IBA

Genes annotated directly: involved in, IEA (8):
UBR5, NEDD4, PHB1, NCOA1, UBE3A, ZDHHC7, PGR, WBP2
